Transcription factor: Nr6a1 (nuclear receptor subfamily 6, group A, member 1) (part 2 of 3)
Species: Mus musculus
Database: TFLink, small- and large-scale evidence

Targets, continued:
Ndufaf7, Cfap77, Ctxnd1, Srr, Yars2, Casp9, Emx2, Phactr4, Nop58, Cilk1, Aox3, Dnajb2, Shisa4, Slco2a1, Itfg2, Copz1, Prpf19, Brdt, Slc25a28, Tbccd1, Akr1c20, Cops3, Atp13a3, Pidd1, Gng5,
Sec61a1, Hectd4, Hoxa4, Capza2, Stard13, Ormdl3, Braf, Coro2a, Rab29, Rffl, Pcbp2, Pitpnc1, Ube2f, Ndufaf5, Mmp13, Dusp6, Cib2, Eeig1, Zfp839, Fam162a, Pdcd6, Hmgb2, Ppp5c, Ppm1a, Morc2a,
Dpp7, Ndufaf3, Gm5617, Syne2, Kif15, Rom1, Usp40, Gpn2, Vit, Birc5, Gstt3, Atoh8, Chit1, Chd9, Ccdc186, Pla2g2e, Ccdc181, Adgrl1, Cux1, Zfp467, Gm3336, Lmo7, Snu13, Nudt22, Mtg1,
Idua, Cobll1, Zmym5, Oas1c, Cnnm4, Coro1a, Pacsin3, Arhgef9, Pcdh7, Pdcd7, B230307C23Rik, Smim10l1, Eif1ad, Arf5, 4930519G04Rik, Atad3a, Rnf4, Kpna6, Gdf5, Ngdn, Zfp696, Isg20l2, Map2, Dclre1b, Tspyl4,
Cmtm6, Txlng, Btf3l4, Aldh18a1, Prpf6, Prss56, Skic8, Pold3, Noxo1, Stk36, Dscc1, Naca, Maml1, Tfr2, Hoxa11, Trnt1, Dnaaf10, Pcnx4, Hspg2, Chchd6, Smc1a, Apol9a, Nptxr, Mcm10, Sp8,
Kng1, Ighmbp2, Gpsm1, Ptpn4, Mtln, Gm10577, Zmym2, Tmem270, Rab5if, Chmp1b2, Ibsp, Smarca5, Acad11, Card6, Cmtr2, Msmo1, Abcb8, Ttc32, Mical2, Igfals, Abtb3, Rbfox2, Gys1, Gtf2e2, Kirrel1,
Nploc4, Saraf, Mdh1b, Eda, Aifm3, Adamts5, Ccdc171, Ubxn2b, Alg8, Mrpl21, Gipc2, Utp14a, Card10, Zfp950, Etaa1, Rarg, Shisa5, Arl1, Hs6st1, Glipr2, Apc, Exoc6, Ddit4l, Arhgap24, Tgfb3,
Mrps10, Pnpla2, Gtf2a1, Plekho2, Elp3, Klhl24, Msl3, Slc25a46, Dnajc24, Trp53rkb, Gmps, Dock3, Tceal8, Frg1, Vps9d1, Otogl, Rps25, Swt1, Lhx9, Lmna, Ankle2, Ficd, Fahd1, Slc12a6, Tmem79,
Aipl1, Vdac1, Tmem185b, Med13, Cntn4, Taok2, Zdhhc13, Itga1, Sema3b, Cers2, Ctsl, D930048N14Rik, Gm17304, Polq, Sra1, Fgfr2, Bbs5, Dzip1l, Cul3, Klf3, Ppp2r5b, Plac1, Gstt1, Cep192, Nek2,
Hspa4, Pts, Gng10, Nub1, Tbc1d15, Efemp2, Vdac2, Dynlt1, Msx1, Cnih4, Rpl5, Hook2, Nuak2, Baalc, Amz1, Lrif1, Tmem144, Rab11a, Serpinb8, Baz1b, Foxm1, Acsf3, Sh2d1b1, Tspo, Abi3,
Agap2, Lzts1, Ubn1, Chmp1a, Lrrc15, Ift74, Prss36, Wdr75, Llgl2, Gcnt2, Ctnna1, Gjb6, Slc25a29, Coq9, Zmpste24, Mrpl45, Tmem116, Plekhm1, Upf1, Irak3, Ttc39a, Lclat1, Pbx1, Hnrnpa2b1, Ypel1,
Tek, Pitpnb, Serpinb9, Borcs5, St6galnac4, Ubr4, Txlnb, Amz2, Tlk2, Tut7, Tmem214, Me3, Gna14, Tra2b, Cenpo, Lias, Kctd18, Sf3b2, Socs5, Thoc7, Jade1, Pabpc4, Rsf1, Kctd12, Ldlrap1,
Ckap2, Shtn1, Rbm17, Snapc4, Scfd1, Mthfsd, Cachd1, Prkcz, Mmp11, Mlxip, Ulk2, Agps, Fbl, Fbxl3, Fbxl21, Zfp810, Pfdn2, Pdp2, Myo1b, Zfp141, Litaf, Ctu1, Hsd17b14, Ipo9, Rbp4,
Myl12a, Selenot, Gas2l3, Eif1ad14, Zfp385c, Phkg1, Gm49486, Map3k2, Parp8, H2ac13, Trp53inp2, Flt3l, Krt13, Dpcd, Laptm4b, Gm10718, Pcolce2, Pbx3, Ptprg, Zfp24, Gzmb, Igsf11, Ubl5, Pfkm, Cfap298,
Atp6v1f, Fgfr1op2, Faf1, Gtf3c6, Lrrc49, Arhgef18, Khk, Cdc5l, Lig4, Cdkn2a, Sh3bp5, Ppp3r1, Cnot10, Rtca, Pfdn4, Cbx6, Prpf4, Flrt3, Hax1, Zfp407, Nfx1, Cfap126, Btbd10, Vipas39, Ptprd,
Zbp1, Snrpd3, Hsd3b7, Ntmt1, Mrln, Riox1, Zbtb3, Nhsl1, Ssh2, Apba1, Maff, Cyb5r4, Gar1, Hdgf, Zc3hc1, Bphl, Rpl3, Ctbp1, Git2, Dip2a, Ubxn11, Rps3a1, Nt5c1a, Cep70, Pcnt,
Crocc, Map1b, Cenpw, Gm9903, Bmp5, Mgrn1, Map3k6, Fkbp8, Actr1b, Cblb, Gpr180, Mcub, Tgm2, Clspn, Kif2c, Plcb3, Pkdcc, Trim72, Unc13a, Uck2, Il1rl1, Rbm39, Nsun2, Hnrnph2, Fn3krp,
Tsg101, Eya1, Caap1, Nhlrc1, Ttc23l, Esf1, Raver1, Inka1, Mtbp, Cwc15, Hid1, Adamts2, Ddb1, Adgrg1, Zfp646, Yipf5, Zscan25, Traf5, Bicdl1, Rab5a, Gpr107, Sh3glb2, Tmem108, Nubp2, Rspo2,
Pdia4, Yod1, Slc38a6, Ppfia3, Anxa1, Psmc2, Kctd10, Nupr2, Dph5, Nme2, Adck1, Slc25a51, Nherf1, Nradd, Fbxw2, 4930524J08Rik, Garre1, Ugt2b36, Slc10a7, Amigo3, Ttc28, Ubp1, Npy1r, Rpap2, Atp5f1d,
Rab32, Matn2, Arl6, Saxo1, Syt12, Mcm3, Pard3, Nle1, Tdp2, Mab21l3, Sbk1, Sh3bp2, Def8, Epg5, Ppp1r1b, Fbxo8, Ndufc2, Pitx1, Psmc3ip, Tgfbr1, Vmac, Glmp, Sema3g, Akirin1, Mab21l2,
Slc9a8, Zfp593, Rhob, Mta2, Clint1, Ciao3, Snai3, Dus1l, Nfix, Tmem169, Pgls, Taf4, Ccdc17, Zfp267, Nipsnap2, Foxp1, Lrrc57, Zfp326, Rpl19, Lrrc4c, Pi15, Nars1, Gfra1, Pigs, Lect2,
Zpr1, Ccnt2, Mecr, Mtif3, Fer1l5, Rbak, Rara, Cast, Ralgps2, Odad3, Ehd2, Stx11, Supv3l1, Apex1, Asb4, Sgtb, Slc41a1, Mrpl28, Macrod2, Lrrd1, 1700069L16Rik, Ppp1r13l, Podxl, B4galt2, Msh4,
Gcn1, Bace1, Zswim7, Dcaf10, Tyw1, Dnajc7, Homer3, Ces2f, Htra3, Spc24, Islr2, Pan2, Dusp13, Exosc8, Mtap, Zfand5, Phc3, Irgq, Amhr2, Ehd4, Micu2, Tsnaxip1, Aldh3b1, Flna, Col23a1,
Pum3, Zfp111, Ppan, Elovl3, Parg, Gm10762, Tfe3, Ergic1, Stag1, Atn1, Limd1, Exo1, Garem1, Fchsd2, Psme4, Colec12, Sdhd, Stradb, Ajm1, Cit, Cavin1, Lamtor2, Milr1, Erbin, Kpnb1,
Oxsm, Mylk, Plcg1, Cox18, Snai2, Unc119, Spats1, Snx30, Zfp827, Xpot, Hells, Meis1, Nt5dc1, Plekhh3, Ush1g, Sccpdh, Desi1, Arid4b, Aars2, Dennd4b, Yy2, Zdhhc17, Rap1gds1, Ang, Abcd4,
Ctps1, Ndufs8, Nfyb, Prmt5, Fbxl2, Etfa, Plekha2, Smg5, Kank2, Fam53c, Btn1a1, Bmal1, Lad1, Mis18a, Mycbp, Pla1a, Slc38a12, Mrps12, Slc35d2, H2ac6, Lmcd1, Jade2, Atg14, Slc38a8, Hk1,
Ipo13, Podnl1, Eef1akmt2, Pde6d, Garin5a, Mreg, Sack1e, Kiz, Gpbp1, Mafg, Lrrc75b, Dpp3, Ptov1, Tmed10, Sptlc1, Zbtb18, Hoxa1, Uri1, Gtf3c4, Prrx1, Otulin, Acads, Tas2r41, Rbm45, Xntrpc,
Herc4, Psmg3, Vti1a, Mrpl9, Mdn1, Mzt1, Dnajc14, Carm1, Comtd1, Atpaf2, Cdkl4, Amfr, Osr2, Hhat, Plekha5, Cntrob, Tomm40l, Ephx2, Dcbld1, Zfpm1, Cipc, Malsu1, Csnk1e, Vwa8, Tomm6,
Cdc42ep1, Kpna1, Dync1li2, Txndc17, Chst11, Mpp7, Zc3h11d, Snx11, Tmtc1, Chrac1, Tedc2, Galk2, Slc12a4, Rpl9, Gm10720, Slc12a2, Zfp882, Znrd2, Bfar, Prss12, Rap2a, Hnrnpd, Ldah, Wars1, Ntn4,
Cyp4v3, Timm23, Col18a1, Taf1c, Tigd3, Hmgcll1, Pdzd2, Lmnb2, Zfp184, Taf12, Birc3, Slc35g1, Gpr160, Htra2, Clstn2, Fetub, Helz, Gusb, G3bp2, Hus1, Wdr41, Lif, Rtn4ip1, Zscan12, Lmln,
Lima1, Prx, Rufy2, Spg11, Gm10801, Pitrm1, Tank, H2ac12, Pgm1, Rdh9, Stac3, Cxcl12, Adgrf4, Rps5, Fkbp1a, Duoxa1, Cox10, Rassf8, Ppp1r3c, F11r, Gtf2ird1, Rilp, B3galnt2, Notum, Uqcr10,
Trmt2b, Pvr, Agrn, Wwox, Tcte2, Tax1bp1, Cep164, Suv39h2, Klhdc10, Irx5, Or9i2, Adam33, Capn3, Stim1, Mcee, Mrgprf, Slc23a2, Tle3, Rfx5, Mia2, Ptpn5, Nrip1, St6galnac2, C1ra, Mrpl46,
Calm3, Tusc3, Gm29609, Gm37988, Arhgap10, Qpctl, Ube2h, Nfkbib, Alpk2, Ctif, Dido1, Sppl3, Spry2, Unc93b1, Rcan3, Tnfaip1, Caml, Renbp, Mllt11, Chtf18, Suds3, Zfyve19, Isoc1, R3hdm2, Ppp6r3,
Elovl4, Spsb4, Clybl, Ssh1, St7, Scd2, Dus2, Dhx32, 1110004F10Rik, Neurl3, Ifitm6, Fhip1b, Kcnn4, Ubxn6, St7l, Tprn, Ifit2, Atp6ap2, Gsn, Slc25a22, Scarb2, Aarsd1, Gcat, Pdp1, Dtx2,
Ulbp1, Hdac8, Dmac1, Idnk, Tmem109, Otub2, A930004D18Rik, Hdac7, Commd7, Pcyt2, Rad51ap1, Agap1, Cdc42bpg, Prkci, Ube2ql1, Cdhr4, Ippk, Mbd6, Prdx3, Cyfip1, Rpgrip1l, Phlpp1, Vps36, Ptprs, Apobr,
Mrps11, Grcc10, Ccdc137, Pgm2, Cox15, Abcg2, Eif1b, Ppia, Rrp7a, Irs2, Ccdc88c, Tdrd7, Izumo4, Rtn4rl1, Arl2bp, BB014433, Mt2, Odad4, Mcat, Nfkbie, Cep112, Mterf1a, Zfp335, Mrpl43, Maged2,
Fam168b, Mpp1, Shb, Kctd6, Egln1, Ddost, Hmbs, Xpc, Rad51d, Dync1i2, Psenen, Dennd1b, Gja5, Gpx8, Gale, Sgca, Tbkbp1, Umad1, Rubcnl, Kifc5b, Cdk6, Sar1b, Dppa1, Xkr8, Kidins220,
Hspd1, Sdhc, Disc1, Prps1, Fip1l1, Efna1, Tmem163, Tex30, Rps6ka5, Tas1r1, Zc3h11a, Serping1, Cog1, Abcb10, Cfap54, Pxk, Ctu2, Chaf1b, Itih1, Tcirg1, Kmt5a, Capza1, Nemp2, Ccdc91, Ubxn1,
Ptprc, Cnep1r1, Dffb, Entpd5, Vps26a, Ssr1, Smpd4, Mrnip, Tfip11, Phf3, Ggt1, Zfp65, Smg7, Wdr4, Aatf, Abhd14b, Wfdc6b, Ide, Mindy4, Fmo4, Aff1, Gm10644, Gbgt1, Hpse, Arl16,
Pdgfra, Tns3, Zfp239, Cdc25a, Arhgef40, Pex16, Tgfbrap1, Dnajc22, Itpkb, Magohb, Fastkd2, Commd6, Hbs1l, Fnbp4, Rrs1, Relb, Pkn1, Zfp597, Wdr93, Gm20517, Fem1c, Rpp30, Nifk, Ate1, Vegfd,
Get3, Ggps1, Yipf2, Galnt11, Wbp11, Mtr, Fbln7, Ppp1r16a, Nectin3, H1f4, H2ac8, Fen1, Serbp1, Mplkip, Loxl1, Bmal2, Hapln2, Slc18a1, Ift172, Bcl11a, Spata2l, Fbxo24, Ccdc9, Atp5mg, Gas1,
Zdhhc4, Mtmr3, Slc68a1, Sdc2, Mgst3, Chchd3, Hsph1, Ccnl2, Wnt5a, Tmtc2, Aco1, Adsl, Tbx18, Slc5a9, Wfdc3, Rab13, Ugt1a6a, Irf2bp1, Ptbp1, Pfas, Galnt4, Exoc2, Mepce, Atxn7l1, Desi2,
Kdm2b, Psmc6, Sox9, Map3k20, Cisd1, Slc35d1, Psmd5, Ppie, Nrbp1, Arg1, Med30, Zfp975, Ppp4r2, Atp6ap1, Tph2, Cenpq, Stum, Rcl1, Cfap251, Rfxank, Plk3, Cdc14a, Lrp8, Pappa2, Blcap,
Dennd6b, Septin9, Htatsf1, Ing4, Tpi1, Agpat4, Prr12, Frmd4a, Pde5a, Gpam, Zfp273, Ranbp10, Pim2, Slc35e1, Polr3k, Glrx2, Dennd3, Tnfrsf10b, Arl8b, Lgr4, Ap4b1, Med20, Diablo, Adipor2, Ror2,
4933415A04Rik, P4hb, Rps6kc1, Fbxo42, Nubp1, Mrpl38, Emd, Brsk1, Raph1, H2az1, Hint2, Sft2d2, Triap1, Lrrfip1, Gpatch3, Mrps28, Tbc1d12, Mon1a, Trim7, Arhgap4, Faxdc2, Rbm18, Ramp1, Trim68, Mtnd5,
Anapc15, Dhcr7, Ccdc78, Dync2i1, Lrrc24, Kat14, Dhx36, Actn4, Glrp1, Polr2m, Rnaseh2a, Hoxc6, Gpatch4, Mamld1, Tbcel, Map7d1, Paxx, Kmt2e, Palb2, Cx3cl1, Cdk2, Ublcp1, Ciart, Cdk12, Mark2,
Ociad1, Hipk3, Zfp13, Klc3, Myof, Tmcc1, Ldb3, Rab35, 6430550D23Rik, Tead2, Acsl3, Slc35f5, Leng8, Arhgap26, Spin4, Mcpt8, Eif1ax, Tmem156, Slc35b3, B3gat3, Tbc1d23, Evc2, Nek7, Poldip2, Ust,
Enkur, Stil, Slc31a2, Eapp, Vps45, Sec62, Rpl21, Dennd1a, Cnih1, Use1, Emc2, Fbxo30, Men1, Scp2, Med9, Gba2, Cenpm, Parp10, Ube3b, Sertad3, Cep250, Ccdc61, Eral1, Itgal, Alkbh3,
Mid1ip1, Anks3, Csrnp2, Arrdc3, Pcdhga12, Clcc1, Myo18a, Ttc21b, Naaa, Zfp617, Tada2b, Pla2g15, Sh3bgrl2, Sestd1, Spaca9, Ltbp1, Ap3b1, Sf3b6, Mrpl39, H3-3a, Rbl1, Pcdh1, Ttpal, Efhc1, Trappc3l,
Pex13, Anapc10, Primpol, Atp6v1c1, Nr1h2, Antkmt, Mrpl19, Insl6, 2310022A10Rik, Knstrn, Gm15517, Psmd2, Zfp512, Lrrc74b, Rap1b, Rbfox3, Myc, Tnfaip3, Habp2, Rcvrn, Fam185a, Kcnh1, Xrcc2, Llgl1, Myo1d,
Man2a2, Avpi1, Mrpl58, Flywch1, Ogt, Cbx2, Gmds, Abi2, Pde4b, Ctsw, Slc10a6, Rnf13, Orm1, Prdm10, Cdon, Cyp4f13, Fzd2, Laptm4a, Zfp219, Tcf4, Pmepa1, Gcnt4, Zc3h7a, Mterf3, Rasd1,
Igf2bp1, Sympk, Gm20403, Gtf2h5, Fam53b, Eya4, Cuta, Chpf, Arhgef28, Nfkbid, Megf11, Ifngr1, Zfp868, Acat3, Ypel4, Dusp7, Tnfrsf19, Rock2, Sned1, Nt5c3, Mtch2, Mettl23, Cirbp, Fap, Slc72a1,
Fbxw5, Psd, Lyzl6, Smad6, Nup93, Trabd, Cox4i1, Manea, Tns1, Nup50, Rictor, Vamp1, Prorp, Ankrd13c, S100a7a, Spag4, Nrros, Cog3, Zdhhc12, Spop, Dap, Csnk2a2, Ndufa5, Prpsap2, Zfp40,
Elp6, 2700049A03Rik, Cnst, Aldh1l2, Srsf5, Taf1d, Armcx2, Zfp318, Pecr, Ap2b1, Gramd2a, Sertad2, Uck1, Zcrb1, Dctn4, Tln1, Tars3, Bloc1s6, Dnajc21, Abcb6, Zswim6, Son, Tbc1d5, Naf1, Erlin1,
Glra1, Maskbp3, Hypk, Fam124a, Slc20a1, Mad2l1, Rubcn, Fkbp15, Dysf, Ftsj3, Ccdc159, Epb42, Fgd1, Zdhhc14, Gins2, Cert1, Nxt2, Ttc8, Rapgef2, Mkrn1, Trappc9, Gtf2ird2, Ago2, Gm10645, Mphosph10,
Rpn2, Sbf1, Poc5, Miga2, A630001G21Rik, Prpsap1, Zfpm2, Ncoa7, Chtf8, Elf2, Nnt, Entr1, Ubap2l, Pgrmc2, Smyd2, Frs3, Mdm2, Htra1, Creld1, Tle4, Tpm2, Nox1, Paics, Fcf1, Dhodh,
Tmem266, Ash1l, Klhl7, Usp18, Lactb, Lmbrd2, Sri, Spcs3, Cd109, Dnajc11, Mmut, Pars2, Ube2j1, Id3, Pon3, Gcdh, Tmco4, Wdr18, Eny2, Hrh3, M6pr, Bnip1, Wee1, Phf20l1, Por,
Pycr1, 1810049J17Rik, Prr13, Parvb, Sema4b, Rnf135, Shox2, Marchf6, Trmt5, Cc2d2a, Mei1, Coq2, Gbp2, Mrps21, Slc35a4, Fnta, Mrpl37, Them4, Necap2, Atp6v0c, Prkce, Gm20532, P4ha1, Mrps16, Pou2f2,
Grn, Papss1, Lsp1, Uap1l1, Tmem248, Prag1, Pigu, Cycs, Gm26620, Zdhhc7, Pttg1ip, B4galnt1, Papolg, Zc3h12c, Prss3b, Man2c1, Raf1, Oas1b, Washc1, Tsr3, Sacs, Osgin2, Klhl21, Otud5, Kdm4d,
Zfp58, Pnrc2, Ttll1, Tnrc6b, Lox, Abitram, Hmcn1, Erh, Tmsb10, Ifnar1, Lnpk, Lsm11, Uimc1, Peli1, Fam234b, Ppm1k, Paqr8, Ttc39d, Ube2q1, Mavs, Pole4, P3h4, Adss2, Cyb561, Rhou,
Oga, Il6, Emg1, Gab1, Gmnc, Hnrnpa1, Ccdc34, Ephb3, Svbp, Mcc, Hps1, Sp2, Aplf, Fbxo5, Pacrgl, Atf4, Rab3gap1, Zfp606, Qsox1, Gripap1, Psmb5, Foxk2, Sgo1, Atp2c1, Ccdc134,
Prex1, Snx7, Ptrhd1, Coa7, Tfg, Zfp458, Itpripl2, Zc3h10, Scn2a, Baz1a, Lgals1, Tpbg, Nap1l4, Acbd5, Sec22b, Asphd1, Stk32c, Axl, Glyr1, Gse1, Rnf170, Crls1, Lamtor4, Aldh4a1, Prcd,
Mul1, Htr1d, Ptpn23, Zfp160, Rps26, Ift88, Kifc3, Frmd5, Cnih2, Slc43a1, Yeats4, Cnot1, Tnfsf18, Elof1, Fabp4, Lcorl, Irak2, Phykpl, Ppp6r1, Kif21b, Magi2, Ulk4, Proser1, Pyroxd1, Tmem38a,
Mfsd1, Sumo3, Dctn6, Elac2, Rex1bd, Yrdc, Zc3h8, Tpt1, Txndc12, Caprin1, Ptgr1, Mrpl13, B2m, Hic2, Shoc2, Pigk, Parp12, Gins3, Vcl, Ubald2, Msantd3, Nme3, Ttll12, Inpp5e, Bpifb4,
Casp1, Gli2, Actl7a, Bri3bp, Klhdc4, Sprr1a, Slc12a7, Morc3, Appl1, Plagl1, Ift22, Klhl18, Ccdc107, F2r, Shank3, Sorbs2, Ankrd22, Ddx47, Ptbp3, Reps1, Anp32e, Tmtc3, Coro1c, Capn1, Marchf5,
Snx14, Wasf1, Otop2, Zfp865, Poc1b, Pdcd4, Trim16, Nfkbiz, Orc3, Tm7sf2, Nt5dc3, Ttc4, Slco1a5, Edf1, Ncoa5, Copz2, Tmem164, Vill, Sgpp1, Tmem176a, Kyat3, Faim, Casp7, Cpt1c, Rbbp7,
Zfp385b, Cyth2, Atp5pf, Bms1, Dnai1, Hccs, Wwtr1, Haus3, Ptpn18, Mettl3, Kin, Selenom, Mpnd, Marchf3, Lats2, Mrps34, Prdm11, Ano6, Wnt7a, Ubl3, Ankrd52, Dact2, Igfbp4, Crk, Arfgef2,
Rfx4, Slc25a19, Wdpcp, Aebp2, Tmem260, Larp4, Faap24, Rnf168, Krit1, Tchp, Naglu, Rab2b, Acbd6, A4galt, Pdcl, Fndc3a, Lamp2, Hacl2, Lsm5, Nr4a3, Prdm6, Rab34, Fpgt, Gbp4, Znhit3,
Ascc3, Ell2, Hnrnpdl, Tcam1, Mars2, Micall2, Rars1, Taf5l, Rab14, Ankrd10, Adora2a, Stam, Ift140, Mcts2, Ovol1, Cep63, Slc36a4, Hap1, Mapk3, Supt5, Siral2, Rps6, Pacrg, Sufu, Rbm25,
Dhrs7b, Dynap, Mapk6, Pimreg, Ubtd1, Nudt18, Supt16, Ptprf, Pstk, B4gat1, Ebf2, Rc3h1, Arhgdia, Acot7, Fbxl17, B3glct, B430305J03Rik, Ubl7, Ten1, Dazap1, Utp25, Shroom3, Psd3, Thumpd3, Rasl11a,
Serpini1, Tbl3, Ipmk, Fbxw8, Bola2, Pomt1, Hcn1, Krtap16-1, Kif17, Lrp10, Sgcd, 2210016L21Rik, Rpl36, Gm20390, Ypel5, Wdr48, Itm2c, Chpt1, Bmper, Drc3, Snx33, Pcmt1, Cars2, Epn1, Srxn1,
Tyms, Ccl27a, Zzef1, Tmem223, Rapgef3, Pgbd5, Zbtb38, Inf2, Adck5, Xiap, Katna1, Gm10717, Kifbp, Fam161b, Styk1, Htr1a, Rif1, Gm14326, Sirt4, Tbrg1, Usp35, Exoc5, Map1a, Cntnap4, Pitpnm3,
Cdkl5, Erlin2, Phldb1, Rhoq, Rhcg, Gpr137, Vti1b, Rps15a, Upf3a, Ndufa2, Mtf1, Slc22a21, Camkmt, Trip12, Angptl2, Btbd16, Pdzrn3, Zfp119a, Ilf3, Polr3f, Ccdc80, 4930503L19Rik, Cutc, Frmd8, Slc25a20,
Pdgfc, Osbpl3, Grin2c, Il4i1, Tmem86a, Sco1, Snx2, Mtnd2, Gnb1, Ctnnb1, Rtp4, Copg1, Ccdc97, Adprs, Tuba1c, Wtip, Lsm1, Large1, Fis1, Lrrc14, Fdxr, Frmd4b, Cyp26a1, Tsc22d4, Per1,
Zfand2b, Rprm, Akr1c14, Lamp1, Ago1, Gla, Itgad, Prdm4, A930033H14Rik, Siva1, Tert, Mrpl3, Rora, Lyar, Kcnmb3, Ndufs4, Gyg1, Ablim3, Tjap1, Hoxa3, Faap20, Pik3cd, Dock7, Rab11fip1, Phf1,
Nol12, Qrfp, Trappc5, Gap43, Dgkh, Ost4, Tmco1, Arfrp1, Lims1, Rdh14, Ssc5d, Med24, Bap1, Mid1, Ptpn2, Snca, Gm3646, Evi5l, Dap3, Amer1, B9d2, Pemt, Tmem179b, Eif2b5, Ksr2,
Pdhb, Ap1ar, Mrps27, Kmt5b, Prkx, Osbpl2, Trappc8, Tdrd3, Pard6a, Arhgef39, Tmem170, Enc1, Echdc1, Tk2, Tesk1, Rwdd2b, Tm7sf3, Thumpd2, Slc26a6, Tdp1, Aamp, Slc35h1, Dmxl2, Rpl23a, Fuca2,
Snrpg, Fam50b, Pank1, Tusc1, Polr2d, Gm19426, Rest, Adam9, Pnma8b, Syce2, H2-T22, Tubgcp2, Mphosph8, Cdk13, Gas2l1, Nat10, Ddx27, Pggt1b, Fzd1, Pgghg, Cabp1, Matk, Arl6ip5, Eftud2, Atp10a,
Nat9, Gpbp1l1, Huwe1, Cyb5d1, Rnf145, Dusp12, Bcas2, Med1, Cdk5rap1, Naa25, Dnajc16, Ercc2, Mtmr1, Pgap2, Scamp2, Pls3, Irs1, Dtnb, Gypc, Zc2hc1a, Slc37a3, Lypla2, Hp, Rreb1, Pierce2,
Pik3r2, Pcbd2, Ap5s1, Gigyf2, Nr2f1, Dcaf12, Tspan14, Hoxc13, Zfp235, Slc14a1, Gmppb, Edc3, Btf3, Atp8b3, Oxnad1, Atp5pd, Rngtt, Naa60, Tmem106b, Lrch4, Ralgapb, Itgb3bp, Dlgap4, Zbed6, Nfrkb,
Rint1, Hopx, Lonp2, Zmynd19, Ankrd44, Accs, Fto, Unc50, Ift122, Mat2b, Secisbp2, Cep152, Birc2, Cebpb, Ufl1, Romo1, Meox1, Plin3, Ncmap, Cep57l1, Tada1, Tyw5, D8Ertd738e, Nudt12, Dop1b,
Mif4gd, Zc3h6, Tmem216, Zgpat, Prim2, Hsp90ab1, Ftsj1, Nr4a2, Ddx50, Ripor2, Fhl3, Alyref2, Gask1b, Zcchc14, Mtmr6, Rab3d, Pxmp2, Kif9, Mypop, Gm43552, Rdx, Ska1, Lsm12, D630039A03Rik, Vamp8,
Tex9, Dnai4, Srsf2, Zfp53, Zfp1006, Nexn, Preb, Rasa2, Rnase4, Ostm1, Sema7a, Rbm34, Mex3a, Stt3b, Mfn1, Ube2e1, Nadk, Ppic, Ptrh2, Hapln1, Phf21b, Mms19, Atp8b5, Magi1, Ndufa10,
Dnajc8, Eif2b3, Mtch1, Brd3, E030030I06Rik, Sik3, Ppih, Ints6l, Rps6kb1, Mknk1, Cfap20, Nsf, Psmd14, Rab10, Dync1li1, Phlda3, Triml1, Kars1, Rnasel, Dtymk, Diras2, Kif1a, Kbtbd3, D3Ertd751e, Fam131b,
Zfand4, Psmd3, Grb2, Retreg1, Itga6, Vasn, Mxra7, Sspn, Ormdl2, Rcn3, Hacd3, Gnao1, Rps6ka2, Cherp, Pdzd8, Ercc8, Gpr39, Plcl2, Coq10b, Foxd2, Cyp26c1, Ptpru, Caskin2, Slc25a30, Zfp995,
Ifnb1, Haus4, Plp2, Smim41, Asb16, Pik3r3, Ifrd2, Gm28047, Rabl6, Top2a, Tipin, Ccdc93, Hoxc5, Tsc22d1, Tk1, Neu3, Tnfsf13, Ocel1, Il33, Rnf166, Ankib1, Pkn2, Cfap57, Ifih1, Chd1l,
Slc24a3, Cstb, Nhlrc3, Hemk1, Eif4a3, Zfp707, Xrcc5, Ern1, Extl2, Pigyl, Dtx4, Hexd, Cog5, Tbk1, Rad50, Wipi1, Stk4, Gprc5c, Eef1akmt3, Kctd3, Cad, Etfdh, Klf8, Sys1, Fam227a,
Pabir1, Zfp507, Rb1cc1, Hspb7, Jade3, Map2k5, Ezr, Psmd12, Chfr, Dhps, Ache, Usp27x, Grm2, Dgkz, Surf6, Rfc1, Rad9b, Itsn1, Aunip, Slc11a1, Guca1a, Gsap, Thbs2, Rbm3, R3hdm1,
Cirsr, Commd1, Dnajc15, Plcb4, Fbxo38, Pip5k1a, Uap1, Cbr1, Tcerg1, Spsb3, Ccdc88a, Polr2c, Slc9a1, Tfrc, Or5b122, Trpm6, Mpc1, Mfap1b, Lig3, Defb2, Gnaq, Senp2, Pcif1, Psmd8, Ntpcr,
Ccdc43, Plekhb1, Ubap2, Zswim8, Atp6v0d1, Clpp, Klf7, Nudt21, Smim45, Bcl9, Cfap184, Wdr43, Fbn1, Pten, Pex3, Taf15, Adnp, Ccar2, Cct8, Mmp14, Tgfbr2, Derl1, Vcan, Prkag3, Atg4c,
Yipf6, Fmo6, Adgrl2, Gramd4, Rabgef1, Rrp15, Gstm5, Serac1, Ddb2, Fam117a, Chadl, Speg, Setd5, Cd44, Sfxn2, Mcfd2, Srf, Pask, Slc75a1, Cdca2, Lmtk2, Ankra2, 9130008F23Rik, Kcnip3, Prdx1,
Zkscan17, Ap1s2, 4833439L19Rik, Zfp395, Pdlim1, Ro60, Psmd4, Ca5a, Mzf1, Osgep, Abcd3, Cab39, S100a13, Rragc, Zfp346, Ccpg1, Gbf1, Echs1, Nipa2, Heatr5a, Skil, Hpf1, Dda1, Mpst, Emc9,
Ldaf1, Twf1, Emc1, Atp7b, Upf3b, Ccn5, Gid4, Id2, Zup1, Tamm41, Hexim1, Als2, Mapk8ip3, Asic5, Cab39l, Tmx4, Trmt112, Ftl1, Gm15446, Nrde2, Ptpn12, Sik2, Uqcc2, Ankrd46, Ikbke,
Snx6, Nktr, Zfyve9, Itpk1, Hpdl, Gm21060, Hook3, Ndufv2, Plat, Ankrd50, Slc38a2, Rapgef1, Polr2j, Top1, Ccnc, Rnaset2a, Ak1, Stk40, Pak4, Trim27, Rnaseh2c, Apod, Akr1b8, Usp21, Nim1k,
Nnmt, Brca1, Tmem150c, Arhgef4, Fads2, Celf2, Psma7, Smim30, Kcmf1, Alkbh7, Smc3, Cystm1, Apol10b, Dbf4, Zgrf1, Mrps30, Rrp8, Shld1, Nae1, Rdh5, Selenok, Rnps1, Tomm5, Rapgef4, Ifitm5,
Rptor, Fut10, Nck2, Rrad, Ppp1r15a, Clcn3, Snrnp27, Slc6a14, R3hdm4, Chtop, Cep135, Zfc3h1, Fam234a, Txndc9, Cog2, Dhx9, Socs3, Ascc2, Ndufb9, Ric8a, Pltp, Vash2, Zfp958, Rpusd2, Sike1,
Rpl39, Lrrc17, Cop1, Tmem70, Mcm4, Wdhd1, Nme9, Vcpip1, Aifm1, Nop14, Acap3, Zfp110, Rab1b, Zyx, Epop, Vps41, Lmf2, Tsks, Hat1, Srsf9, Pou6f1, Dock1, Gm10735, Ube2r2, Chchd7,
Tex48, Mx2, Gm20715, Gprasp1, Vma12, Tomm22, Tab2, Slc43a3, Crygf, Ncdn, Gtpbp10, Bclaf1, Il17rd, Nme4, Ccin, Tubgcp4, Vasp, Atf2, Tm2d1, Trappc2l, Atg2b, Sdk1, Erp29, Frat1, Thyn1,
Zfp7, Psmd7, Ssu72, Crispld2, Slc5a6, Ubac2, Dusp16, Usp31, Pias3, Fyb1, Cramp1, Tgm3, Zfp777, Rnf8, Zswim3, Tmem168, Zmiz2, Foxj1, Zfp944, Fam227b, Arv1, Zmym4, Pde4d, Apol6, Hmgcl,
Nrp2, Dvl1, Lbh, Gng7, Nit1, Necap1, Agpat5, Zfp704, Gtpbp8, Flvcr1, Tmem69, Cabin1, Slc6a8, Nhs, Acad10, Pdss2, Siae, Heatr6, Septin7, Ogdh, Aar2, Slc16a4, 3110070M22Rik, Cdk5rap2, Camk2g,
Hjurp, Oser1, Uba7, Spsb2, Galns, Parp6, Dclre1a, Bcl9l, Man1c1, Nucb1, Wif1, Gm42878, Zfp738, Zfp687, Zc3h4, Mis18bp1, Czib, Ppme1, Rusf1, Ndufv3, Zmiz1, Zfp566, Arhgef1, Zfp961, Dclk1,
Wdr26, Rtraf, Fam180a, Arl2, Ap2s1, Ak9, Cep290, Gja1, Zfp729a, Abhd13, Prcp, Pheta1, Ccl20, Klhl9, Fbxo46, Wscd2, Proser3, Wiz, Trex1, Ankrd13a, Ephb1, Cacna1a, Rad21, Zdhhc6, Syde1,
Sh3rf1, Dux, Hps6, Nop10, Srp14, Ube4a, Bbx, Rflnb, Rnf103, Slc39a9, Rpl37, Hnrnph3, Dipk1a, Wfs1, Traf6, Mdp1, Id1, Zfp949, Rgs10, Ier3ip1, Hnrnpa3, Casd1, Dis3l, Glce, Gabpb2,
Sh3rf2, Gtf2f2, Stk11, Hspa8, Itgb5, Mdfic, Sfrp4, Depdc5, Bnip3l, Napa, Cmc1, Cmc4, F2rl1, Efcab9, Uqcrb, Ogfr, Lrrc8c, Mier1, Pak6, Fez1, Tnfrsf23, Sbno2, Egfr, Sapcd2, Ctdsp1,
Mcm2, Rp9, Slc13a5, Irf1, Arhgef3, Znrf2, Map2k4, E2f8, Pam, Lsm7, Arrb1, Zfp948, Ly6c1, Aadacl4fm2, Zfp41, Tmem165, U2af1l4, Impact, Vps51, Rcor1, Mettl9, Rnf216, Numb, Rpl38, Tomm34,
Csf1, Rnf141, Smim1, Tacc3, Odr4, Arhgef26, Mix23, Dpagt1, Larp4b, Ubr2, Smpdl3b, Kbtbd7, R3hcc1l, Slc25a39, Sec23b, Gm8113, Bcas3, Timm17a, Rcbtb1, Mef2a, Etv6, Nckap5l, Usp53, Pip4p1, Hace1,
Cenph, Arl3, Fastk, Rufy4, Gm29394, Prpf18, Slc7a5, Atad2b, Plbd2, Cog8, Pik3r4, Cd24a, Tzmp1, Kdm5a, Timm50, Aebp1, Spry1, Fam219a, Cdk17, Fus, Ca3, Ptges2, Adamtsl5, Ldlrad3, Vim,
Gas6, Ints8, Tspan2, Depdc7, Psmd11, Golga3, Klhl26, Ndufs1, Bard1, Tubb6, Tbcb, Sh3bp1, Poli, Cbll1, Etv4, Clcn6, Sos2, Meltf, Irag1, Bbc3, Traf7, Ampd2, Ddx42, Troap, Memo1,
Ston1, Cdk15, Spg21, Mindy2, Bcl2, Lekr1, Nbn, Pcm1, Pmm2, Ahsa1, Zbtb14, Cbx5, Slc35f2, Btbd3, Map2k2, Gclm, Fundc2, Ttll6, Zbtb39, Map3k8, Usp22, Hspb2, Scfd2, Smarca4, Arhgap23,
Rnf24, Pds5a, Gpn3, Smim5, Gan, Atp11c, Pygo2, Plekha4, Cul2, Armcx5, Fanci, Stra6, Asl, Top3b, Erbb2, Nup214, Ufsp1, Pkd2l2, Trim46, Ep400, Vps33b, Pbld2, Babam2, Cd164, Slc25a12,
Wdtc1, Zfp322a, Mcts1, Mgarp, Epm2aip1, Cdkl3, Sgsm2, Acsl1, Rpgrip1, Snap23, Pex19, Arl5b, Vamp4, Ncald, Epha1, Rpa3, Serpinf1, Bet1l, Kti12, Fermt2, Nup37, Yipf3, Bcat1, Aldh7a1, Ly6g6g,
H4c1, Tsn, Nadk2, Arhgef2, Nupr1, Ubn2, Rnd3, Tsga10, Lpgat1, Arhgap21, Pbdc1, Snapc1, Rpl13a, Acy3, Mcm7, Kansl1l, Aen, Sec22c, Rpl31, Ppdpf, Omd, Mrpl41, Hnrnph1, Pdzd7, L3mbtl3,
Atxn1l, Hsd17b7, Tmem63b, Eif2ak1, Ak8, Mien1, Man1a, Polr2e, Synj2bp, Afmid, Spice1, Zfp809, Riok3, Bcs1l, Iqank1, Mat2a, Tpgs2, Lmo4, Hsd17b4, Nr1h4, Tstd2, Camk1d, Smarcal1, Pim3, Ilk,
Gmppa, Adprh, Mmp9, Rnf41, Cideb, Ak6, Nipal3, Max, Emc8, Dnajc19, Dtna, Med13l, Tbc1d22a, Btg2, Glipr1, Ermp1, Lrba, Rasa4, Gjc1, Actg1, Ift56, Tent2, Il13ra2, Rassf5, Thbs1,
Ppp2r5a, Cisd3, Dnai7, Ap1s1, Zc3h18, Usf1, Otud7b, Lyrm4, Arid1b, Naa20, Ddr2, Rab8a, Ubac1, Cxcl1, Gba1, Hacl1, Sdhb, Stt3a, Trp53bp2, Anxa11, Nfyc, Acly, Ireb2, Afg3l2, Marchf10,
Ammecr1, Rpl18a, Mesd, Tmem161b, Hectd2, Xpo7, Wsb1, Ift81, Snrnp48, Mto1, Nemp1, Col5a1, Nudt17, Pptc7, Cox17, Lrrc75a, Pgs1, Gm11168, Pex11g, Casp8ap2, Irf2bp2, Tmem41b, Trmo, Slc6a9, Hfe,
H2bc21, Exosc5, Igkv8-21, Amy1, Thnsl1, Rabl2, Pwwp2b, Pold2, Trpm1, Casp12, Mvb12b, Sardh, Ddx3x, Serinc4, Lgi1, Zfp512b, App, Pink1, Plpp6, Gabpb1, Ccdc40, Vav2, Tmem151a, Ptk2, Mro,
Scnm1, Tmem131, Tram1, Unc5b, Rplp0, Ppp1r7, Cacng2, Zfp420, Naa12, Rbpms2, Mettl2, Rpap1, Mpp4, Neurl2, Ccdc126, Tmem198, Dstyk, Parp14, Zfp746, Trmt61a, Gcnt7, Cdipt, Rplp1, Wnt10b, Atg7,
Rnf215, Mtx1, Tgs1, Abcc3, Atic, Slc40a1, Ifitm3, Pkig, Plekhg3, Ccdc187, Il1rap, Tmem43, Zfp518a, Nosip, Chac1, Sema6b, Vps37c, Mtdh, Pum2, Dhx8, Mbd5, Fcrlb, Fer1l4, Slc1a2, Stag2,
Tbrg4, Smurf2, Dnase1l1, Slc7a7, Ccdc9b, Npr1, Capns1, Ssb, Rbsn, Iqcb1, 1700064H15Rik, Pakap, Gm9961, Ndufb6, Tspan6, Spred2, Pex1, Gcc1, Csmd3, Prrg2, Tnfsf10, Sf3a3, Mtg2, Fbln2, Psma1,
Fkbp10, Tarbp2, Dek, Wdr81, Ralgds, Zbtb10, Arhgap31, Rnf187, Suclg1, Mogat1, Abcb1a, Cyth3, Abcc4, Eif3l, Rab6a, Ctsb, Ddhd1, Scaf8, Igsf9, Fcrla, Ntn3, Rpl35a, Ccz1, Tbx15, Snap47,
Snrpa1, Ccl2, E2f1, Chek1, Zfp408, Actl6a, Dnm2, Gdi1, Rpl23, Jak1, Cmpk2, Marchf7, Ralgps1, Myo10, Clca4b, Slc30a5, Hsf4, Cybc1, Gbp7, Gtf2b, Cgref1, Ccne1, Sptssa, Slc35e3, Slx1b,
Sec11c, Smpd5, Zbtb8os, Pals1, Dcst1, Ngly1, Tifa, Mrps18a, Atp6v1h, Srsf11, Carmil1, Orc1, Zfp457, H2-T24, Sparcl1, H2ac7, Mtnd1, Dcun1d2, Phospho1, Decr2, Zscan29, Or6c214, Kif20a, Tet3, Srebf1,
Malt1, Pgam1, Cd300lb, Akap13, Pi4k2a, Tnk2, Mlec, Leprot, Cox5a, Clec16a, Mme, Lrp12, Pde4a, Ttll11, Zfp637, Gapvd1, Tmc8, Dmxl1, Cdk7, Itfg1, Nrg4, Fbxw9, Supt6, Fbln5, 4930519P11Rik,
Cers6, Kif26a, Tfap4, Zbtb17, Helb, Mrpl55, Sugct, Sgta, Smcr8, Hmgb3, Prkcsh, Mrpl48, Zswim9, Sema3f, Asb13, Srl, Gpr146, Tmem208, Cpt2, Wrap73, Rpl6, Ptp4a1, Mtarc1, Mrpl34, Styxl1,
Dnajb1, Zdhhc24, Uggt2, Rtn4, Gga1, Pnp, Ninl, Nmral1, Fam222a, Mob1a, Fgfrl1, Tysnd1, Cacna2d2, Ift20, Commd8, Akt1s1, Hcfc1, Ktn1, Ints10, Zbtb35, Anxa3, Ifi47, Usp42, Zfp710, Stx6,
Nup54, Cotl1, Usp16, Ankrd1, Ahctf1, Rfesd, Socs4, Mtcl2, Paip1, Thsd7a, Slain2, Sh3d19, Oas2, Ankef1, U2af1, Itpkc, Cldn15, Sez6, Ipp, Cars1, Pus10, Rab2a, Psma6, Anpep, Zfp763
